Organism: Danio rerio
Source: Alliance of Genome Resources disease annotations
Evidence codes: IEA electronic annotation

Associated genes (3):
- coro1a (coronin 1A): implicated via orthology, IEA based on Coro1a (Mmu)
- il7r (interleukin 7 receptor): implicated via orthology, IEA based on IL7R (Hsa)
- jak3 (Janus kinase 3 (a protein tyrosine kinase, leukocyte)): implicated via orthology, IEA based on Jak3 (Mmu)

Disease: severe combined immunodeficiency 104
A severe combined immunodeficiency that is characterized by the onset of recurrent infections in early infancy and that has material basis in homozygous or compound heterozygous mutation in the interleukin-7 receptor gene (IL7R) on chromosome 5p13.
Identifier: DOID:0090014
Synonyms: autosomal recessive T cell-negative, B-cell negative, NK cell-positive SCID; autosomal recessive T cell-negative, B-cell positive, NK cell-positive SCID; IL-7R; IMD104; immunodeficiency 104; interleukin-7 receptor alpha deficiency
Parent terms: is a autosomal recessive disease; is a severe combined immunodeficiency
